Organism: Homo sapiens
Source: MSigDB 2026.2.Hs, Human Phenotype Ontology

Members (16):
- ACTA1 (actin alpha 1, skeletal muscle)
- CACNA1S (calcium voltage-gated channel subunit alpha1 S)
- FDXR (ferredoxin reductase)
- HACD1 (3-hydroxyacyl-CoA dehydratase 1)
- ITGA7 (integrin subunit alpha 7)
- LRP12 (LDL receptor related protein 12)
- MAP3K20 (mitogen-activated protein kinase kinase kinase 20)
- MYL2 (myosin light chain 2)
- NDUFS8 (NADH:ubiquinone oxidoreductase core subunit S8)
- PHOX2B (paired like homeobox 2B)
- RYR1 (ryanodine receptor 1)
- SEL1L (SEL1L adaptor subunit of SYVN1 ubiquitin ligase)
- SELENON (selenoprotein N)
- STAC3 (SH3 and cysteine rich domain 3)
- TPM2 (tropomyosin 2)
- TPM3 (tropomyosin 3)

Gene set: HP_HYPERCAPNIA
Hypercapnia. Abnormally elevated blood carbon dioxide (CO2) level. [https://orcid.org/0000-0002-0736-9199]
Exact source: HP:0012416
